Organism: Candida albicans SC5314
Source: Gene Ontology annotations
Aspect: biological process
Evidence codes: IMP mutant phenotype

Genes annotated directly (5):
- PPR4: acts upstream of or within, IMP PMID:39073444
- AEP3: acts upstream of or within, IMP PMID:39073444
- PPR13: acts upstream of or within, IMP PMID:39073444
- PPR7: acts upstream of or within, IMP PMID:39073444
- PPR11: acts upstream of or within, IMP PMID:39073444

Further genes annotated to more specific terms (24):
- SHY1 (Shy1p)
- CAALFM_CR05970CA (bifunctional AAA family ATPase chaperone/translocase)
- SCO1 (Cu-binding protein)
- CAALFM_C404130WA (uncharacterized protein)
- CAALFM_C504620CA (membrane insertase)
- CAALFM_C702480WA (uncharacterized protein)
- CAALFM_C301090WA (uncharacterized protein)
- PET100 (Pet100p)
- MSS51 (Mss51p)
- CAALFM_C108470WA (uncharacterized protein)
- CAALFM_CR10280WA (uncharacterized protein)
- CAALFM_C207800WA (uncharacterized protein)
- COX19 (Cox19p)
- CAALFM_C300620CA (uncharacterized protein)
- CAALFM_C602460CA (uncharacterized protein)
- COX17 (copper metallochaperone)
- CAALFM_C701610WA (uncharacterized protein)
- CAALFM_C108610CA (uncharacterized protein)
- CAALFM_C301540WA (uncharacterized protein)
- CAALFM_CR10760CA (uncharacterized protein)
- CYC3 (holocytochrome c synthase)
- CAALFM_C300340WA (uncharacterized protein)
- CAALFM_C106840CA (uncharacterized protein)
- CAALFM_C102490CA (uncharacterized protein)

GO term: cytochrome complex assembly
The aggregation, arrangement and bonding together of a cytochrome complex. A cytochrome complex is a protein complex in which at least one of the proteins is a cytochrome, i.e. a heme-containing protein involved in catalysis of redox reactions.
Identifier: GO:0017004
Parent terms: is a protein-containing complex assembly
Child terms with annotated genes: respiratory chain complex IV assembly (18); respiratory chain complex III assembly (7); cytochrome c-heme linkage (1)
